Organism: Homo sapiens
Source: Enrichr library Rare Diseases AutoRIF Gene Lists
Set type: genes associated with a disease
Resource: https://amp.pharm.mssm.edu/geneshot/

Genes (59):
TAFAZZIN, CPS1, CHAT, MAK, INVS, TIMM50, GLRB, GPHN, CLCF1, SLC2A1, GLUD1, MUSK, MAGEL2, SURF1, GCSH, GLRA1, ARHGEF9, HTRA2, RAI1, MTM1, CRLF1, GFAP, BAD, TRH, MGA,
NDUFS4, MBP, GAA, SMS, KCNQ3, GLDC, MTHFR, ALPL, HPX, PURA, SCN2A, TST, MAG, CLPB, ATP1A3, BRAT1, AMT, KCNQ2, POMC, NAV1, KY, SLC6A5, NALCN, MAP2, OTC,
SCN8A, MOCS1, GLB1, KIF5A, FOS, IGHMBP2, HNRNPU, AFP, SPP1

Set: Infantile apnea
